Organism: Homo sapiens
Source: Human Reference Atlas ASCT+B tables
Organ: allen brain
References: Bakken, Trygve E et al. 2021. “Comparative Cellular Analysis of Motor Cortex in Human, Marmoset and Mouse.” Nature 598 (7879): 111–19. https://doi.org/10.1038/s41586-021-03465-8.; https://doi.org/10.1038/s41586-021-03465-8

Gene markers (2):
- CNR1 (cannabinoid receptor 1)
- PBX3 (PBX homeobox 3)

Cell type: Inh L1-6 VIP SLC7A6OS, allen brain
Located in: Primary motor cortex
